Tgfbeta signaling pathway, Endocardial cells
Homo sapiens, singleCellBase

Papers: Human pre-valvular endocardial cells derived from pluripotent stem cells recapitulate cardiac pathophysiological valvulogenesis
Tissue: Endocardial cells

Markers, PMID 31028265 (3):
BAMBI, PDGFRalpha, TGFbeta1
